Organism: Homo sapiens
Source: ChEA3 tissue library, breast
Content: genes co-expressed with the factor in samples of this tissue

Co-expressed genes (300):
CDK12, DERL1, MAL2, MKRN4P, TPD52, ZC2HC1A, SUSD2, TGFBR1, RPL19, AC103563.3, LACTB2, SIGLEC6, RP11-26J3.4, MED1, TP53INP2, PEX2, ATAD2, RP11-536C10.26, WASL, SAMD12, ZBTB10, ENDOU, TMEM65, KLHDC10, RPL7,
TERF1, DHRS2, MKLN1, GALNT17, PBX1, TDRD1, OTOR, ARFGEF2, C8orf76, CDK13, DLX3, ZHX1, FAM91A1, TMEM209, PLEKHA8, TM9SF2, CAMK2G, SOX13, ARPC3P1, CASC3, NUFIP2, MYD88, RP11-720N19.1, PEX1, TAF2,
SEMA3E, CTAG2, DUTP2, MMEL1, NF1P4, NF1P7, TCHHL1, VN1R71P, NUDT4, DDI2, PPT1, EIF4EBP2, ARFGEF3, TGFB3, TAOK1, ZMIZ1, SORL1, EIF3H, GTF2IP6, SPINK8, NDUFB9, TBC1D31, RP11-777F6.3, JPH1, HMGB1P41,
ARHGAP32, TC2N, COLEC10, DIO1, RP11-44F21.4, RP11-215H18.5, ATP8A1, INHBB, TH, DOP1B, MTBP, SPTLC2, SLC9A8, EXPH5, RALGAPA1, RP11-2G1.2, CD46, DLG3, CPNE3, DENND11, CTC-338M12.13, FBXL20, ERBB2, CBX2, GPR160,
RNF114, BCAS1, HMGB3P24, PPP2R5A, TRPS1, WDR26, RPN2, CCDC6, KDM7A, TMEM268, AC004980.8, CPS1, SOS1, BICRAL, GSDMB, CTD-2311B13.10, LANCL1, ATP8B1, EPB41L1, VPS13D, SPG11, SORT1, ADNP, TFAP2C, CDH12P4,
RP11-810K23.7, HEATR5B, RAB20, MFN1, CTNND1, DSCC1, CLMN, RFESDP1, NBN, P2RY6, MIEN1, GPRIN2, ST7, KLHL11, PHC3, TUFMP1, ZBTB41, ZNF106, CDC6, PURB, SLC41A2, ARFGEF1, C2CD2, ARHGAP35, BLTP2,
TTC17, SASH1, ASH1L, MSL1, SECISBP2L, EFCAB14, NCOA6, SHTN1, SP1, RAB15, NDUFB5, SNX13, SLC25A36, OSGIN2, PDZD2, AC005041.11, MRPL13, AC073464.11, VTCN1, BAGE5, RALGPS1, NEBL, MRTFB, RMDN1, MRPS28,
GOLPH3, ZHX1-C8orf76, SPNS2, NTAQ1, HOOK1, SERTAD4, KLRG2, JADE3, FA2H, ARHGEF38, MTCL2, ANKHD1, ARHGEF12, ERBB3, RP11-51F16.9, ADAR, CPEB4, XRN1, MIMS2, SLC39A9, TTC3, TMEM135, TRIM3, CTDSPL2, KLHL24,
WNK1, PGM5, GRAMD2A, RAD21, TAF13P2, DECR1, ZBTB44, GALNT10, ADCY6, PUM2, ATP6V0A4, RP11-155G14.5, RP11-162P23.2, UHMK1, CEP350, NVL, TXNDC16, DDX17, NF1, LPGAT1, EML5, XYLB, BPTF, GRHL1, NCOA1,
ANKRD6, FYCO1, NDRG3, TNRC6C, EEF2K, SPINT1, EP300, GAB1, ZDHHC23, SYNJ1, SH3BP4, CMTM8, ACAP2, ANKRD36BP1, PFKFB2, MTND1P21, FAM8A1, RAPGEF5, NFIA, MED24, SLC15A1, LRRC8B, HIBADH, CARMIL1, SERHL2,
BMP3, WASHC5, ZKSCAN1, MCCC1, PATJ, TFRC, SMARCE1, PRKCD, HYAL1, WWC2, SYNJ2BP, TMEM62, PLEKHG7, DAG1, ARID2, FNBP1L, DYRK1A, ZBTB21, MAB21L4, MED23, HIPK3, PLEKHA7, USP6NL, TMTC4, PHF8,
UBN2, KDM6A, GPD1L, PLCB4, APPL1, GORASP1, MROH6, CANT1, CHAMP1, ABCA4, STRN, FGL2, SRARP, ERMP1, ZNF12, NIPBL, ST6GAL1, VIPR1, MAGI3, SCAF11, SFR1P1, COPB2, C17orf58, KIAA1549, PGAP3

Transcription factor: ZNF704 (zinc finger protein 704)
